Organism: Caenorhabditis elegans
Source: Alliance of Genome Resources disease annotations
Evidence codes: IEA electronic annotation

Associated genes (1):
- rars-1 (putative arginine--tRNA ligase, cytoplasmic): implicated via orthology, IEA based on RARS1 (Hsa)

Disease: hypomyelinating leukodystrophy 9
A hypomyelinating leukodystrophy characterized by delayed psychomotor development, spasticity, and nystagmus starting in the first year of life that has material basis in compound heterozygous mutation in the RARS gene on chromosome 5q34.
Identifier: DOID:0060791
Synonyms: HLD9; RARS1-RELATED CONDITION; RARS-related autosomal recessive hypomyelinating leukodystrophy; RARS-RELATED DISORDERS
Parent terms: is a autosomal recessive disease; is a hypomyelinating leukodystrophy
